ZNF81 (zinc finger protein 81)
Homo sapiens, ChEA3 tissue library, heart

Content: genes co-expressed with the factor in samples of this tissue

Co-expressed genes (300):
GDAP2, REV3L, ZBED6, RAPGEF6, SETX, STK3, BIRC6, ARFGEF1, MYO9A, ZNF429, CEP350, DOP1A, RICTOR, SMG1P3, ZNF426, ASXL2, WDFY3, ZNF483, AGO3, EFCAB6, MKLN1, SCAF8, SRFBP1, ATAD2B, MTMR12,
APC, BTBD7, ZNF562, TRAF6, HECTD1, RANBP2, SLC60A2, ASB3, INVS, PCDHB13, ZNF26, LRRTM2, OTULIN, DENND4C, ZNF268, TMEM212, ZNF776, ASH1L, JMJD1C, HELB, TBC1D32, MLH3, TRPM7, BDP1, AL023806.1,
VCPIP1, ZNF805, LNPEP, MACF1, KRABD5, ZNF407, VPS13B, TNRC6B, ZNF333, SENP5, LATS1, ZNF141, NPFFR1, ZNF460, ERCC6L2, AHCTF1, RP11-455G16.1, FAM135A, MYCBP2, MAP3K2, TCEANC2, RALGAPA1P1, ZNF570, SCAF11, ZNF595,
ATM, CHD9, BLTP1, ZFYVE16, LINC02898, ZNF451, MBD5, METTL25, ZNF543, KDM5A, PIK3R4, SPG11, ZNF782, UBR5, RELL1, CLN5, UTRN, HTN3, ATP11B, POFUT3, SAG, USP45, RELCH, GK5, PDE6A,
RAPGEF2, ZNF250, ZNF91, MORC3, GPATCH2, CDKAL1, ZNF37A, NBEAL1, NBAS, KLF12, CHD6, MTRFR, RP1-76C18.1, EPPIN, PHC3, CA6, HERC1, STAG1, RALGAPA1, LRRC57, KLRD1, KIAA0825, ITCH, ZC3H12C, ZNF790,
ZNF37BP, INO80D, ZSCAN30, PDS5B, TASOR, CDKL5, KMT2C, RP11-44F14.1, DNM1P47, NR2C2, SETD2, PIK3C3, C6orf163, FNIP1, VIRMA, ZFX, CEP192, C4BPB, ZNF791, CRPPA, AKAP11, USP34, GYG2P1, HNRNPA1P54, SPATA6L,
ZNF44, CCDC144BP, BTBD8, CAMSAP2, PCDH9, NCKAP5, ICE2, MEGF11, LTN1, ZNF721, NUFIP2, SACS, RP11-454F8.2, ZBTB8B, TBC1D5, TAF2, RP11-437B10.1, TRNT1, ZNF527, CCDC122, APPBP2, HOOK3, LY9, ARFGEF2, USP8,
RGPD8, ZNF841, TMEM33, ZNF726, PUS7L, ZNF17, POU5F2, ZNF680, ZNF284, PDZD8, PCDHA4, ZNF507, AC073052.1, ZNF230, ZNF445, NIPBL, PIBF1, THUMPD1, NF1, ANKRD17, ITPR1, TBC1D8B, LPP, SESTD1, SYDE2,
PCNX1, CCDC30, RPL3P6, CDK13, LMBR1, DDX60L, TAS2R19, RP11-632K20.7, SMAD2, ICE1, MPDZ, RP11-169L17.3, RTTN, ARL17B, SNX13, ZNF638, ZNF518B, ALPK1, AC009967.3, CENPC, RP11-536C10.3, RP11-274B21.1, UBN2, INTS2, SOS1,
PPP1R9A, PTPRG, ZNF772, ZNF708, SPAG9, ZNF254, MTPAP, RAD51B, ZNF586, HSPD1P11, MESTP1, FGD4, PPM1D, PDE10A, VPS13C, SMG1, ZKSCAN3, SRBD1, GPATCH2L, NEK1, KYNU, DDX6, ARMC8, HERC4, ZFP14,
ANKRD36C, ZNF644, CRNKL1, CNKSR3, GRAMD4P3, PCM1, TTC21B, CEP43, TAS2R13, MED23, ATF2, RP11-631M6.3, AL109923.1, PIK3CA, FBXL2, RP11-176H8.1, GPALPP1, APOL4, AC000367.1, NPHP3, FAT4, LRP6, RAB11FIP1P1, DNAJC13, KLHL11,
RP11-9J18.1, MED13, ZNF619, RNF168, ANAPC1, CHD2, PGBD2, TUBGCP5, EMSY, GPR137C, ZNF329, BRAF, CNOT4, SMG1P5, RSPH3, ZDBF2, SPATA6, CTBP2P8, ZNF557, RASAL2, RP11-767N6.2, HRNR, GPR18, CHM, HELZ
